Set: t70-white-adipose_female_1w
Species: Rattus norvegicus (genes given as human orthologs)
Database: Harmonizome dataset MoTrPAC Rat Endurance Exercise Training
Description: rat tissue sample identified by [tissue]_[sex]_[age in weeks] (Molecular Transducers of Physical Activity Consortium)
Set type: tissue sample
Association: gene-tissue sample association by differential expression of gene across tissue samples
Measurement: gene expression by RNA-seq

High expression (3):
SLC28A3 HMGCS2 GLYCAM1
